HIVEP1 (Homo sapiens): relations recorded in MSigDB transcription factor motif sets

HIVEP1 has its expression controlled by AR; FOXO4; HNF1A; IRF7; IRF8; LEF1; NR3C1; PAX3; PAX8; PGR; POU1F1; POU3F2; REL; RELA; SP1; SPZ1; SREBF1; STAT6; TCF3; ZEB1; ZNF384.